Mantle cell lymphoma
Homo sapiens, Enrichr library Rare Diseases AutoRIF Gene Lists

Set type: genes associated with a disease
Resource: https://amp.pharm.mssm.edu/geneshot/

Genes (104):
AICDA ALK ATM BAD BAX BCL10 BCL2 BCL2L1 BCL2L11 BCL6 BCR BIRC5 BMI1 BTK C3 CASP3 CASP8 CASP9 CCK CCNB1 CCND1 CCND2 CCND3 CD14 CD19
CD2 CD200 CD22 CD24 CD27 CD33 CD34 CD38 CD4 CD40 CD44 CD5 CD52 CD68 CD7 CD74 CD79A CD79B CD80 CDA CDK1 CDK2 CDK4 CDK6 CDK9
CDKN1A CDKN1B CDKN2A CR1 CXCL12 CXCL13 CXCR4 CXCR5 EFS EIF4E EZH2 FADD FAS GAN HLA-A HP ICAM1 IL10 IRF4 KIT LPL LYN MALT1 MCL1 MDM2
MKI67 MTOR MUM1 MYC MYD88 NODAL NOTCH1 NRM PAX5 PCNA PIK3CB PMAIP1 POLE PTEN RB1 RELA REN ROR1 SCT SOX11 SRC STAT3 SYK TCL1A TLE5
TNF TP53 XIAP ZAP70
